Organism: Homo sapiens
Source: miEAA, GO Annotations indirect mature

microRNAs (295):
hsa-let-7a-3p, hsa-let-7b-3p, hsa-let-7b-5p, hsa-let-7f-1-3p, hsa-let-7f-2-3p, hsa-miR-103a-3p, hsa-miR-106b-5p, hsa-miR-107, hsa-miR-10a-5p, hsa-miR-10b-5p, hsa-miR-1180-3p, hsa-miR-1185-1-3p, hsa-miR-1185-2-3p, hsa-miR-1226-5p, hsa-miR-1228-5p, hsa-miR-124-3p, hsa-miR-1256, hsa-miR-125a-5p, hsa-miR-1260a, hsa-miR-1260b, hsa-miR-127-5p, hsa-miR-1272, hsa-miR-1273h-5p, hsa-miR-1277-5p, hsa-miR-1287-3p,
hsa-miR-129-5p, hsa-miR-1296-5p, hsa-miR-1303, hsa-miR-1305, hsa-miR-130b-3p, hsa-miR-130b-5p, hsa-miR-132-3p, hsa-miR-1322, hsa-miR-141-3p, hsa-miR-141-5p, hsa-miR-148a-3p, hsa-miR-149-3p, hsa-miR-149-5p, hsa-miR-150-5p, hsa-miR-154-3p, hsa-miR-155-5p, hsa-miR-15a-5p, hsa-miR-15b-5p, hsa-miR-16-5p, hsa-miR-17-5p, hsa-miR-183-5p, hsa-miR-188-3p, hsa-miR-190a-3p, hsa-miR-192-3p, hsa-miR-193b-3p,
hsa-miR-193b-5p, hsa-miR-195-5p, hsa-miR-196a-3p, hsa-miR-197-3p, hsa-miR-200a-3p, hsa-miR-204-5p, hsa-miR-21-5p, hsa-miR-211-3p, hsa-miR-211-5p, hsa-miR-212-3p, hsa-miR-221-5p, hsa-miR-222-3p, hsa-miR-223-5p, hsa-miR-23a-3p, hsa-miR-23b-3p, hsa-miR-26a-5p, hsa-miR-26b-5p, hsa-miR-297, hsa-miR-30b-3p, hsa-miR-30c-5p, hsa-miR-3127-3p, hsa-miR-3128, hsa-miR-3149, hsa-miR-3153, hsa-miR-3154,
hsa-miR-3156-3p, hsa-miR-3174, hsa-miR-3179, hsa-miR-3183, hsa-miR-3187-3p, hsa-miR-3189-5p, hsa-miR-3200-5p, hsa-miR-320a-3p, hsa-miR-324-3p, hsa-miR-335-3p, hsa-miR-34a-5p, hsa-miR-34c-3p, hsa-miR-3606-3p, hsa-miR-3606-5p, hsa-miR-3616-3p, hsa-miR-3616-5p, hsa-miR-3619-3p, hsa-miR-3620-3p, hsa-miR-3650, hsa-miR-365a-3p, hsa-miR-365b-3p, hsa-miR-3671, hsa-miR-3685, hsa-miR-3689a-3p, hsa-miR-3689b-3p,
hsa-miR-3689c, hsa-miR-375-3p, hsa-miR-384, hsa-miR-3924, hsa-miR-3928-5p, hsa-miR-3974, hsa-miR-411-5p, hsa-miR-424-5p, hsa-miR-4270, hsa-miR-4271, hsa-miR-4282, hsa-miR-4287, hsa-miR-4301, hsa-miR-4307, hsa-miR-4311, hsa-miR-432-5p, hsa-miR-4433b-3p, hsa-miR-4435, hsa-miR-4441, hsa-miR-4455, hsa-miR-4464, hsa-miR-4480, hsa-miR-449b-3p, hsa-miR-4524a-3p, hsa-miR-4524b-3p,
hsa-miR-4528, hsa-miR-4539, hsa-miR-4662a-5p, hsa-miR-4664-3p, hsa-miR-4668-5p, hsa-miR-4688, hsa-miR-4691-5p, hsa-miR-4694-3p, hsa-miR-4700-3p, hsa-miR-4701-5p, hsa-miR-4705, hsa-miR-4706, hsa-miR-4713-5p, hsa-miR-4721, hsa-miR-4722-3p, hsa-miR-4723-3p, hsa-miR-4728-5p, hsa-miR-4731-5p, hsa-miR-4742-3p, hsa-miR-4748, hsa-miR-4749-5p, hsa-miR-4753-3p, hsa-miR-4754, hsa-miR-4755-5p, hsa-miR-4756-3p,
hsa-miR-4758-3p, hsa-miR-4761-3p, hsa-miR-4762-3p, hsa-miR-4768-3p, hsa-miR-4776-5p, hsa-miR-4781-5p, hsa-miR-4789-5p, hsa-miR-4795-5p, hsa-miR-483-5p, hsa-miR-484, hsa-miR-485-3p, hsa-miR-486-3p, hsa-miR-487a-3p, hsa-miR-497-5p, hsa-miR-5006-3p, hsa-miR-5011-5p, hsa-miR-5087, hsa-miR-5088-3p, hsa-miR-5093, hsa-miR-511-3p, hsa-miR-512-5p, hsa-miR-513a-3p, hsa-miR-513c-3p, hsa-miR-5193, hsa-miR-521,
hsa-miR-526b-5p, hsa-miR-539-3p, hsa-miR-541-3p, hsa-miR-541-5p, hsa-miR-548a-3p, hsa-miR-548ac, hsa-miR-548ae-3p, hsa-miR-548ah-3p, hsa-miR-548aj-3p, hsa-miR-548am-3p, hsa-miR-548aq-3p, hsa-miR-548ar-3p, hsa-miR-548av-3p, hsa-miR-548az-3p, hsa-miR-548bb-3p, hsa-miR-548c-3p, hsa-miR-548d-3p, hsa-miR-548e-3p, hsa-miR-548f-3p, hsa-miR-548g-3p, hsa-miR-548h-3p, hsa-miR-548j-3p, hsa-miR-548s, hsa-miR-548x-3p, hsa-miR-548z,
hsa-miR-555, hsa-miR-5571-3p, hsa-miR-5584-5p, hsa-miR-5585-3p, hsa-miR-5589-5p, hsa-miR-567, hsa-miR-5681a, hsa-miR-5683, hsa-miR-5699-5p, hsa-miR-5702, hsa-miR-573, hsa-miR-574-5p, hsa-miR-588, hsa-miR-590-3p, hsa-miR-590-5p, hsa-miR-607, hsa-miR-6079, hsa-miR-615-3p, hsa-miR-623, hsa-miR-627-5p, hsa-miR-629-3p, hsa-miR-6500-3p, hsa-miR-6508-5p, hsa-miR-651-3p, hsa-miR-654-5p,
hsa-miR-660-3p, hsa-miR-671-5p, hsa-miR-6727-3p, hsa-miR-6731-5p, hsa-miR-6732-5p, hsa-miR-6733-5p, hsa-miR-6734-5p, hsa-miR-6739-5p, hsa-miR-6743-5p, hsa-miR-6747-5p, hsa-miR-675-3p, hsa-miR-6752-3p, hsa-miR-6754-5p, hsa-miR-6756-3p, hsa-miR-6756-5p, hsa-miR-6757-3p, hsa-miR-6766-5p, hsa-miR-6769b-3p, hsa-miR-6777-5p, hsa-miR-6779-5p, hsa-miR-6780a-5p, hsa-miR-6782-5p, hsa-miR-6785-5p, hsa-miR-6792-3p, hsa-miR-6799-5p,
hsa-miR-6802-3p, hsa-miR-6804-5p, hsa-miR-6806-3p, hsa-miR-6817-3p, hsa-miR-6820-5p, hsa-miR-6825-5p, hsa-miR-6828-5p, hsa-miR-6830-3p, hsa-miR-6832-3p, hsa-miR-6832-5p, hsa-miR-6834-5p, hsa-miR-6835-5p, hsa-miR-6838-5p, hsa-miR-6865-3p, hsa-miR-6867-3p, hsa-miR-6867-5p, hsa-miR-6870-3p, hsa-miR-6871-5p, hsa-miR-6873-3p, hsa-miR-6881-5p, hsa-miR-6883-5p, hsa-miR-6889-5p, hsa-miR-7106-3p, hsa-miR-7106-5p, hsa-miR-7110-3p,
hsa-miR-7111-3p, hsa-miR-766-5p, hsa-miR-769-3p, hsa-miR-7850-5p, hsa-miR-7855-5p, hsa-miR-7975, hsa-miR-8067, hsa-miR-8073, hsa-miR-8081, hsa-miR-8085, hsa-miR-877-3p, hsa-miR-885-3p, hsa-miR-921, hsa-miR-924, hsa-miR-92a-3p, hsa-miR-92b-5p, hsa-miR-93-3p, hsa-miR-937-5p, hsa-miR-9500, hsa-miR-98-3p

microRNA set: NSL complex (GO:0044545)
